regulation of peroxisome organization
Homo sapiens, Gene Ontology annotations

Any process that modulates the frequency, rate or extent of peroxisome organization.

Identifier: GO:1900063
Synonyms: regulation of peroxisome organisation
Parent terms: is a regulation of organelle organization
Regulates: regulates peroxisome organization
Aspect: biological process
Evidence codes: IEA electronic annotation; IMP mutant phenotype; ISS sequence or structural similarity

Genes annotated directly (3):
- DNM1L (dynamin 1L): involved in, IEA
- MAVS (mitochondrial antiviral signaling protein): involved in, IMP PMID:20451243; IEA
- PJVK (pejvakin): involved in, ISS; IEA
